Gene list: GOBP_NEGATIVE_REGULATION_OF_REPRODUCTIVE_PROCESS
Species: Mus musculus
Database: MSigDB 2026.2.Mm, GO biological process
Description: negative regulation of reproductive process
Exact source: GO:2000242

Members (77):
Serpinf1 Ada Hormad2 Fbxo5 Prkaca Bmp4 Arhgdib Acvr1c Npr2 Ttk Stk35 Eppin Shb Cdkn1b Hormad1 Mos Lif Zp1 Zwint Ovol1 Ptgds Ptgdr2 Nanos2 Nlrp5 Ovgp1
Wee2 Sulf1 Nkx3-1 Rps6ka2 Rad1 Spinkl Wfdc6a Osm Gja1 Zfy2 Wt1 Gpr149 Wfdc6b Eaf2 Wdr77 Esp22 Zp3 Rgn Asmt Nr5a1 Tpst2 Pkmyt1 Stk11 Pdik1l Nppc
Myh9 Dmrt1 Nodal Spink13 Trip13 Chfr Adam24 Zp2 Snai1 Wnt5a Dusp1 Igf1 Plat Grb14 Apc Trpc2 Calr Prdx4 Wnt4 Timp1 Prkacb Hpgds Fbxo43 Bmp7 Il1a
Astl Zfpm2
